# caudal fin musculature

Organism: Danio rerio
Source: ZFIN single-gene phenotypes, by affected structure or process
Aspect: zebrafish anatomy

Fin musculature that is part of the caudal fin.  The musculature is  composed of 12 muscles that are arranged in a superficial and a deep muscle layer. Nerve roots of spinal segments 27-31 supply the caudal fin muscles.

Genes whose perturbation gives this phenotype (1):
- myhz2 (myosin, heavy polypeptide 2, fast muscle specific): (sarcomere disorganized) umu153Tg + MO1-myhz2 ZDB-PUB-140502-13

Identifier: ZFA:0000628
Parent terms: is a anatomical entity; is a fin musculature; part of caudal fin
